Organism: Aspergillus nidulans FGSC A4
Source: Gene Ontology annotations
Aspect: biological process
Evidence codes: IBA biological aspect of ancestor

Genes annotated directly (3):
- ANIA_10766 (uncharacterized protein): involved in, IBA
- ANIA_06048 (aspartate aminotransferase): involved in, IBA
- ANIA_08709 (putative aspartate transaminase): involved in, IBA

GO term: L-aspartate biosynthetic process
The chemical reactions and pathways resulting in the formation of aspartate, the anion derived from aspartic acid, 2-aminobutanedioic acid.
Identifier: GO:0006532
Synonyms: aspartate anabolism; aspartate biosynthesis; aspartate formation; aspartate synthesis
Parent terms: is a aspartate metabolic process; is a aspartate family amino acid biosynthetic process; is a dicarboxylic acid biosynthetic process
